amino acid transaminase activity
Homo sapiens, Gene Ontology annotations

Transfer of an amino group from an amino acid to an acceptor, usually a 2-oxo acid.

Identifier: GO:0140385
Parent terms: is a transaminase activity
Child terms with annotated genes: L-aspartate:2-oxoglutarate transaminase activity (3); branched-chain-amino-acid:2-oxoglutarate transaminase activity (2); L-glutamine:D-fructose-6-phosphate transaminase (isomerizing) activity (2); aromatic-amino-acid:2-oxoglutarate transaminase activity (1); L-methionine:oxo-acid transaminase activity (1); beta-alanine:pyruvate transaminase activity (1); L-aspartate:prephenate transaminase activity (1); L-glutamate:prephenate transaminase activity (1); aromatic-amino-acid:glyoxylate transaminase activity (1); L-glutamine:phenylpyruvate transaminase activity (1); L-alanine:oxo-acid transaminase activity (5); L-cysteine:2-oxoglutarate transaminase activity (2); glycine:2-oxoglutarate transaminase activity (1)
Aspect: molecular function
Evidence codes: IEA electronic annotation

Genes annotated directly (1):
- AGXT2 (alanine--glyoxylate aminotransferase 2): enables, IEA

Further genes annotated to more specific terms (16):
- GOT1 (glutamic-oxaloacetic transaminase 1)
- GFPT2 (glutamine--fructose-6-phosphate transaminase 2)
- BCAT1 (branched chain amino acid transaminase 1)
- MGAT4A (alpha-1,3-mannosyl-glycoprotein 4-beta-N-acetylglucosaminyltransferase A)
- CISD1 (CDGSH iron sulfur domain 1)
- AADAT (aminoadipate aminotransferase)
- GPT (glutamic--pyruvic transaminase)
- AGXT (alanine--glyoxylate aminotransferase)
- BCAT2 (branched chain amino acid transaminase 2)
- KYAT3 (kynurenine aminotransferase 3)
- GFPT1 (glutamine--fructose-6-phosphate transaminase 1)
- GPT2 (glutamic--pyruvic transaminase 2)
- GOT2 (glutamic-oxaloacetic transaminase 2)
- TAT (tyrosine aminotransferase)
- GOT1L1 (glutamic-oxaloacetic transaminase 1 like 1)
- KYAT1 (kynurenine aminotransferase 1)
